Organism: Homo sapiens
Source: Harmonizome dataset HPO Gene-Disease Associations
Set type: phenotype
Association: gene-phenotype associations by mapping disease genes to disease phenotypes
Measurement: association by data aggregation

Genes (16):
- FTL (ferritin light chain)
- PANK2 (pantothenate kinase 2)
- TTC19 (tetratricopeptide repeat domain 19)
- THAP1 (THAP domain containing 1)
- POLG (DNA polymerase gamma, catalytic subunit)
- GNAL (G protein subunit alpha L)
- TUBB4A (tubulin beta 4A class IVa)
- SOD1 (superoxide dismutase 1)
- PRKRA (protein activator of interferon induced protein kinase EIF2AK2)
- MGME1 (mitochondrial genome maintenance exonuclease 1)
- TWNK (twinkle mtDNA helicase)
- NOTCH3 (notch receptor 3)
- EDA (ectodysplasin A)
- BIN1 (bridging integrator 1)
- LMNB1 (lamin B1)
- CYP27A1 (cytochrome P450 family 27 subfamily A member 1)

Set: dysphonia
An impairment in the ability to produce voice sounds. (Human Phenotype Ontology, HP_0001618)
Link: http://compbio.charite.de/hpoweb/showterm?id=HP:0001618
